AFF1
Homo sapiens, miEAA, miRTarBase mature

microRNAs (54):
hsa-miR-19b-3p hsa-miR-4279 hsa-miR-4480 hsa-miR-548u hsa-miR-7161-5p hsa-miR-1914-5p hsa-miR-362-3p hsa-miR-1228-3p hsa-miR-885-3p hsa-miR-5193 hsa-miR-519d-3p hsa-miR-548b-3p hsa-miR-5093 hsa-miR-3944-5p hsa-miR-17-5p hsa-miR-371a-3p hsa-miR-660-3p hsa-miR-31-5p hsa-miR-3691-3p hsa-miR-4511 hsa-miR-20a-5p hsa-miR-205-5p hsa-miR-3166 hsa-miR-1273h-3p hsa-miR-371b-3p
hsa-miR-4771 hsa-miR-142-3p hsa-miR-5692b hsa-miR-2115-3p hsa-miR-6790-3p hsa-miR-615-3p hsa-miR-5692c hsa-miR-329-3p hsa-miR-877-5p hsa-miR-20b-5p hsa-miR-143-5p hsa-miR-361-5p hsa-miR-5571-5p hsa-miR-3074-3p hsa-miR-6073 hsa-miR-1324 hsa-miR-4744 hsa-miR-519e-3p hsa-miR-5684 hsa-miR-889-3p hsa-miR-515-3p hsa-miR-8485 hsa-miR-5197-5p hsa-miR-93-5p hsa-miR-106b-5p
hsa-miR-19a-3p hsa-miR-587 hsa-miR-33b-3p hsa-miR-548an
